# PMC2805793__F1

Organism: Homo sapiens
Source: Harmonizome dataset PFOCR Pathway Figure Associations 2023
Set type: pathway

Ligand binding and subsequent Erbb dimer formation initiates signaling through a complex array of intracellular pathways that initiate and control a range of cellular processes (Pathway Figure Optical Character Recognition, )

Genes (7):
- PTEN (phosphatase and tensin homolog)
- GSK3B (glycogen synthase kinase 3 beta)
- BAD (BCL2 associated agonist of cell death)
- MTOR (mechanistic target of rapamycin kinase)
- ERBB3 (erb-b2 receptor tyrosine kinase 3)
- ERBB2 (erb-b2 receptor tyrosine kinase 2)
- GRB2 (growth factor receptor bound protein 2)

Study: PMC2805793
Link: https://pfocr.wikipathways.org/figures/PMC2805793__F1.html
